GO term: positive regulation of amyloid fibril formation
Species: Homo sapiens
Database: Gene Ontology annotations
Description: Any process that activates or increases the frequency, rate or extent of amyloid fibril formation.
Identifier: GO:1905908
Synonyms: up regulation of amyloid fibril formation; up-regulation of amyloid fibril formation; upregulation of amyloid fibril formation
Parent terms: is a positive regulation of protein metabolic process; is a positive regulation of supramolecular fiber organization; is a regulation of amyloid fibril formation
Regulates: positively regulates amyloid fibril formation
Aspect: biological process
Evidence codes: IGI genetic interaction; IMP mutant phenotype; TAS traceable author statement

Genes annotated directly (5):
- APOE (apolipoprotein E): involved in, TAS PMID:20005821; TAS PMID:9228033
- APP (amyloid beta precursor protein): involved in, IMP (occurs in hippocampal formation; occurs in cerebral cortex) PMID:19660551
- CLU (clusterin): involved in, TAS PMID:20005821
- PSEN1 (presenilin 1): involved in, IGI with APP PMID:11880515
- USP8 (ubiquitin specific peptidase 8): involved in, IMP PMID:27444016
